GO term: mitochondrial ncRNA surveillance
Species: Homo sapiens
Database: Gene Ontology annotations
Description: The set of processes involved in identifying and degrading defective or aberrant non-coding RNA transcripts (ncRNAs) within the mitochondrion.
Identifier: GO:0035945
Synonyms: mitochondrial aberrant ncRNA catabolic process; mitochondrial ncRNA quality control; mitochondrial non-coding RNA surveillance
Parent terms: is a mitochondrial RNA surveillance
Aspect: biological process
Evidence codes: IMP mutant phenotype

Genes annotated directly (1):
- SUPV3L1 (Suv3 like RNA helicase): involved in, IMP PMID:19864255
